microRNA set: DUSP3
Species: Homo sapiens
Database: miEAA, miRTarBase mature

microRNAs (37):
hsa-miR-101-5p, hsa-miR-10a-5p, hsa-miR-125a-5p, hsa-miR-143-5p, hsa-miR-148b-5p, hsa-miR-1539, hsa-miR-186-3p, hsa-miR-2114-5p, hsa-miR-3074-5p, hsa-miR-3193, hsa-miR-3606-3p, hsa-miR-361-5p, hsa-miR-3617-3p, hsa-miR-374a-3p, hsa-miR-3944-5p, hsa-miR-421, hsa-miR-4277, hsa-miR-4282, hsa-miR-4310, hsa-miR-4677-3p, hsa-miR-4679, hsa-miR-4733-5p, hsa-miR-513a-3p, hsa-miR-513c-3p, hsa-miR-548az-5p,
hsa-miR-548n, hsa-miR-548t-5p, hsa-miR-5588-3p, hsa-miR-605-5p, hsa-miR-6068, hsa-miR-6807-5p, hsa-miR-6814-5p, hsa-miR-6847-3p, hsa-miR-6872-3p, hsa-miR-6874-3p, hsa-miR-7152-5p, hsa-miR-7157-5p
